# Ecchymosis

Organism: Homo sapiens
Source: Rat Genome Database disease ontology annotations
Evidence codes: IAGP association of genotype and phenotype

Extravasation of blood into the skin, resulting in a nonelevated, rounded or irregular, blue or purplish patch, larger than a petechia.

Genes annotated directly (5):
- ADAMTS13 (ADAM metallopeptidase with thrombospondin type 1 motif 13): IAGP from ClinVar PMID:21676167
- CD36 (CD36 molecule (CD36 blood group)): IAGP from ClinVar PMID:25741868
- WAS (WASP actin nucleation promoting factor): IAGP from ClinVar PMID:11167787
- HMGCL (3-hydroxy-3-methylglutaryl-CoA lyase): IAGP from ClinVar PMID:12746442
- FBN1 (fibrillin 1): IAGP from ClinVar PMID:25741868

Identifier: DOID:9009028
Synonyms: Ecchymoses
Parent terms: is a blood coagulation disease; is a Skin Manifestations; is a Hemorrhage
